# nuclear-transcribed mRNA catabolic process, 3'-5' exonucleolytic nonsense-mediated decay

Organism: Gallus gallus
Source: Gene Ontology annotations
Aspect: biological process
Evidence codes: IBA biological aspect of ancestor; IEA electronic annotation; ISS sequence or structural similarity

The chemical reactions and pathways resulting in the breakdown of the nuclear-transcribed mRNA transcript body of an mRNA in which an amino-acid codon has changed to a nonsense codon; occurs when the 3' end is not protected by a 3'-poly(A) tail; degradation proceeds in the 3' to 5' direction.

Genes annotated directly (3):
- WDR61 (WD repeat domain 61): involved in, IEA; ISS
- TTC37 (tetratricopeptide repeat domain 37): involved in, IEA
- SKIV2L (Ski2 like RNA helicase): involved in, IBA; IEA

Identifier: GO:0070478
Synonyms: 3'-5' NMD; 3'-5' nonsense-mediated decay; 3'-5' nonsense-mediated mRNA decay; nuclear-transcribed mRNA breakdown, 3'-5' exonucleolytic nonsense-mediated decay; nuclear-transcribed mRNA catabolism, 3'-5' exonucleolytic nonsense-mediated decay; nuclear-transcribed mRNA degradation, 3'-5' exonucleolytic nonsense-mediated decay
Parent terms: is a nuclear-transcribed mRNA catabolic process, nonsense-mediated decay
